# PMC2364238__F1

Organism: Homo sapiens
Source: Harmonizome dataset PFOCR Pathway Figure Associations 2023
Set type: pathway

SMAD4 is a predictive marker for 5-fluorouracil-based chemotherapy in patients with colorectal cancer. (Pathway Figure Optical Character Recognition, )

Genes (7):
- SMAD3 (SMAD family member 3)
- SMAD6 (SMAD family member 6)
- SMAD7 (SMAD family member 7)
- CP (ceruloplasmin)
- SMAD2 (SMAD family member 2)
- TF (transferrin)
- SMAD4 (SMAD family member 4)

Study: PMC2364238
Link: https://pfocr.wikipathways.org/figures/PMC2364238__F1.html
